Gmeb1 (glucocorticoid modulatory element binding protein 1)
Mus musculus, DoRothEA, low-confidence levels D and E

Confidence scale: A (highest, curated) to E (lowest, predicted from motifs or co-expression)

Confidence E, positive mode of regulation (819):
Aatf, Abcf1, Abcf3, Abitram, Abt1, Abtb1, Acap3, Acin1, Acly, Acod1, Acot7, Actl6a, Actr3, Ada, Adad1, Adam17, Adar, Adgrb2, Adnp, Ak4, Aktip, Aldh18a1, Ambra1, Ammecr1l, Ankle2,
Ankrd27, Ankrd6, Ap3d1, Ap5s1, Apoh, Aqr, Arf6, Arhgef28, Arhgef4, Arl6ip6, Armh3, Arnt, Asb2, Ascc3, Aste1, Asxl3, Atf6, Atg16l1, Atg7, Atp6v1b2, Avl9, Babam2, Bbof1, Bcam, Bcl11a,
Bhlha15, Birc6, Bloc1s3, Bloc1s6, Blzf1, Bms1, Brap, Brd2, Brd4, Brix1, Brpf1, Btf3, Bub3, Bzw2, C1qtnf12, C2cd3, Cacul1, Cant1, Cap1, Caprin1, Capza1, Capza1b, Card10, Casp9, Cbfa2t3,
Cc2d1b, Ccar2, Ccdc102a, Ccdc97, Ccn4, Ccnd2, Cct5, Cct6a, Cdc123, Cdc25b, Cdc42, Cdc7, Cdk12, Cdk13, Cebpg, Celf1, Cenpb, Cep135, Cercam, Cers5, Chac1, Chaf1a, Chd2, Cherp, Chmp1b,
Chmp2a, Chtop, Cisd2, Clk4, Cmc2, Cnga4, Cnot10, Cnot2, Coa6, Coa7, Cog3, Coil, Col20a1, Cop1, Cops6, Coq8a, Cox10, Cplane2, Cramp1, Crcp, Crip1, Crkl, Crlf3, Crocc, Cse1l,
Csnk1g1, Ctcf, Ctdspl2, Ctnna1, Ctnnb1, Ctr9, Cwc22, Cxcl17, Cyp20a1, Cyrib, Cystm1, Daxx, Dazl, Dcaf1, Dcaf13, Dclre1c, Dcps, Dctn5, Ddx10, Ddx17, Ddx23, Ddx27, Ddx39a, Ddx52, Deaf1,
Dedd, Denr, Depdc5, Dffa, Dguok, Dhrs3, Dhx33, Dhx37, Dhx38, Dhx8, Dhx9, Diablo, Dis3, Dkc1, Dnajc14, Dnajc2, Dnajc7, Dnmt1, Dnttip2, Dolk, Dpp4, Dr1, Draxin, Drd4, Dtx3l,
Dusp11, Dvl1, Dzank1, E2f4, Eaf1, Ebf3, Echdc3, Edaradd, Edc3, Eef1d, Eftud2, Egfr, Eif1, Eif1ad, Eif2b1, Eif2b2, Eif2s1, Eif4e2, Elavl1, Ell2, Eloa, Elp1, Emc1, Emg1, Epha10,
Ercc8, Eri1, Esf1, Esr1, Ewsr1, Exo1, Exoc6b, Exosc2, Exosc3, Eya3, Faap24, Faf2, Fam170b, Fam193a, Fam221b, Fam241a, Fastkd1, Fastkd2, Fbxo45, Fbxo5, Ferry3, Fgf15, Fhip1b, Fiz1, Flywch1,
Fn1, Fyn, G3bp1, Gar1, Gart, Gatc, Gcc1, Gcn1, Gemin5, Gfod2, Gfpt1, Gle1, Glg1, Gltp, Glyr1, Gmeb2, Gnai3, Gne, Gnl2, Golga3, Golph3, Gp6, Gpatch4, Gpn1, Grina,
Grip2, Grpel2, Gtf2h1, Gtpbp4, Hars1, Has1, Haus5, Hcfc1r1, Hcn4, Hdac2, Heatr1, Hectd1, Hmbs, Hmgcr, Hnrnpf, Hnrnpk, Hnrnpm, Hnrnpu, Homer2, Hoxb7, Hps4, Iba57, Il20, Ilf2, Ino80,
Inpp5k, Ints15, Ints7, Ints9, Irx5, Iscu, Isg20l2, Isl1, Itpripl2, Iws1, Jarid2, Jph1, Kat5, Kbtbd2, Kdm2a, Kdm4c, Kdm5a, Khsrp, Kif12, Kif1a, Kif2a, Kif3a, Klhl12, Klhl18, Klhl3,
Kndc1, Kpnb1, Kxd1, Lats1, Leo1, Lgr6, Lig3, Llph, Loxhd1, Loxl3, Lrfn2, Lrif1, Lrrc24, Lrrc59, Lrrc7, Lrrc74a, Lrrc8d, Lsg1, Lsm12, Lsm14a, Lsm6, Lsm8, Ltbp1, Ltv1, Lyar,
Lzts2, Macrod2, Mad2l2, Maff, Magoh, Mak16, Mapk8ip3, Mapre2, Mast4, Mavs, Mbip, Mcl1, Mcm10, Mcm3, Mcmbp, Mcph1, Med1, Med6, Mettl16, Mettl2, Mettl21a, Mettl4, Mfap1a, Mfap1b, Mga,
Mmaa, Mms19, Mon1b, Mov10, Mpdz, Mrpl19, Mrpl20, Mtf1, Mtg1, Mtmr1, Mtmr12, Mtmr9, Mtnr1a, Mtpap, Mtrex, Mul1, Nat10, Ncapd2, Ncbp1, Ncbp2, Ncbp3, Ncoa5, Ndc1, Ndst1, Neil1,
Nek1, Nek11, Nfkb1, Nfya, Ngdn, Nhsl2, Nif3l1, Nifk, Nip7, Nipbl, Nme6, Nme7, Nmi, Noc2l, Nol11, Nol8, Nol9, Nom1, Nop14, Nop58, Notch1, Nrbf2, Nrdc, Nrf1, Nrn1,
Nsun2, Nsun4, Nsun6, Nudt14, Nudt16, Nudt16l2, Nufip1, Nup155, Nup188, Nup205, Nup214, Nup35, Nup50, Nup50l, Nup62, Nup88, Nutm2, Nxf1, Oaf, Onecut3, Opa3, Opn1mw, Ormdl3, Osbpl9, Oscp1,
Otud7a, Otx1, Pacrg, Pafah1b1, Pak1ip1, Pak6, Palb2, Palmd, Pan2, Papola, Paqr3, Patl1, Paxip1, Pbrm1, Pcnx3, Pcnx4, Pdcd11, Pdcd2, Pde7a, Pdss1, Pepd, Per2, Pes1, Pex26, Pfkp,
Pgam5, Phactr4, Phax, Phex, Phf20, Phip, Phka2, Phldb2, Phlpp1, Phyh, Phyhipl, Pi4k2b, Pias1, Pias4, Pinx1, Pip4k2b, Pip5k1c, Pknox1, Plekhm1, Plrg1, Plscr1, Plscr1l1, Plscr2, Plscr4, Pmepa1,
Pogk, Poglut1, Polb, Polr1b, Polr1c, Polr3b, Polr3d, Polr3f, Pom121, Pop1, Pot1a, Pot1b, Ppm1g, Ppp1r11, Ppp1r26, Ppp1r8, Ppp2ca, Ppp2r2a, Ppp2r3d, Prcc, Prdm4, Prim1, Prkn, Prmt2ip, Prmt5,
Prox1, Prpf19, Prpf38a, Prpf40a, Prr11, Prr12, Prr14l, Prr23a1, Prr23a2, Prr23a3, Prr23a4, Prrc2c, Prss27, Psen1, Psmd11, Psmd12, Psme3, Ptma, Ptpn2, Pum3, Purb, Pus1, Pus7, Pusl1, Pwp1,
Pwwp2a, Pym1, Qtrt2, R3hdm1, Rab22a, Rab35, Rab8a, Rabif, Rabl6, Rae1, Ralgapb, Ran, Ranbp17, Rapgef3, Rasgrf1, Rbbp5, Rbbp8, Rbfa, Rbm12, Rbm22, Rbm8a, Rbm8a2, Rbmy, Rcc1, Rexo4,
Rfc2, Rfwd3, Ric8a, Riok1, Ripk2, Rnf145, Rnf168, Rnf185, Rnf4, Rnf44, Rpia, Rpl18, Rps19bp1, Rpusd4, Rreb1, Rrm1, Rrp1b, Rrp36, Rsu1, Rufy1, Rundc1, Rusc1, Samd4b, Sart3, Scaf1,
Scn2a, Sdf2, Sec23b, Sec24c, Senp1, Septin6, Serf2, Set, Setx, Sf3a3, Sf3b2, Sf3b3, Sf3b4, Sft2d2, Sgip1, Shank3, Shkbp1, Shq1, Sik1, Six2, Ska2, Skil, Slbp, Slc18a2, Slc19a2,
Slc25a37, Slc25a51, Slc27a6, Slc30a6, Slc35b3, Slc35b4, Slc35f6, Slc39a4, Slc4a1ap, Slc5a6, Slc7a6, Slu7, Smad6, Smarcc1, Smarcd1, Smc1a, Smc3, Smcr8, Smg7, Smu1, Snrnp40, Snw1, Snx11, Snx12, Sos1,
Sox5, Sox7, Sp2, Spata32, Specc1, Sphk2, Spty2d1, Srcap, Srp14, Srp72, Srpra, Srrd, Srsf4, Ssrp1, St6galnac2, St8sia3, St8sia6, Stam2, Stk33, Stk4, Stxbp5l, Styxl1, Sun2, Supt16, Syncrip,
Synrg, Tacc1, Taf12, Taf1a, Taf1b, Taf4, Taf6, Tango6, Tbc1d10b, Tbl2, Tcf20, Tcf4, Tcf7l2, Tcl1b1, Tcl1b2, Tcl1b3, Tcl1b4, Tcl1b5, Tcof1, Tektip1, Terf2, Tfam, Tfap2b, Tfap2c, Tfcp2,
Tfcp2l1, Tfg, Tfip11, Tgfa, Tgfbrap1, Tgs1, Thada, Thap1, Thoc6, Thrap3, Thsd7b, Timeless, Tinf2, Tiparp, Tipin, Tiprl, Tjp2, Tle6, Tlnrd1, Tm9sf4, Tmem120b, Tmem132e, Tmem182, Tmem216, Tmem67,
Tmem80, Tmem8b, Tmub1, Tnpo3, Tns4, Toe1, Tomm22, Top1mt, Top3a, Top3b, Topors, Tox4, Tpst2, Trak2, Trim16, Trim35, Trmt6, Trp53inp1, Tshz3, Tspan31, Ttc27, Tti1, Tti2, Ttll4, Ttpal,
Tuba1c, Tubgcp4, Twnk, Txndc9, Txnl4a, Tyw2, U2af2, Ube2d3, Ube2j1, Ube2q1, Ube2z, Ube3c, Ubiad1, Ubn1, Ubtd1, Ubxn8, Ucp1, Uggt1, Uimc1, Uncx, Usp1, Usp39, Usp4, Usp42, Usp48,
Usp7, Utp14a, Utp14b, Utp18, Utp20, Utp25, Utp6, Vav2, Vma12, Vps13a, Vps28, Vps37c, Vps53, Vps8, Vsir, Vta1, Wbp1, Wdr3, Wdr36, Wdr4, Wdr43, Wdr55, Wdr73, Wdr82, Wdr89,
Wipf2, Wrap53, Wscd1, Wtap, Xpo5, Xpo6, Xrcc5, Xrn2, Ythdf2, Ythdf3, Ywhae, Zbed4, Zbtb12, Zbtb35, Zc3h18, Zcchc10, Zdhhc5, Zfp143, Zfp146, Zfp202, Zfp280d, Zfp317, Zfp341, Zfp398, Zfp458,
Zfp459, Zfp473, Zfp558, Zfp639, Zfp712, Zfp729a, Zfp729b, Zfp748, Zfp759, Zfp78, Zfp957, Zfy1, Zfy2, Znfx1, Znhit6, Zpr1, Zranb3, Zscan22, Zw10
